GO term: vesicle cytoskeletal trafficking
Species: Caenorhabditis elegans
Database: Gene Ontology annotations
Description: The directed movement of a vesicle along a cytoskeletal fiber such as a microtubule or and actin filament, mediated by motor proteins.
Identifier: GO:0099518
Synonyms: cytoskeletal fiber-based vesicle localization; vesicle cytoskeletal transport
Parent terms: is a cytoskeleton-dependent intracellular transport; is a establishment of vesicle localization
Child terms with annotated genes: vesicle transport along actin filament (1); vesicle transport along microtubule (13); synaptic vesicle cytoskeletal transport (5); dense core granule cytoskeletal transport (4)
Aspect: biological process
Evidence codes: IBA biological aspect of ancestor

Genes annotated directly (1):
- cccp-1 (CARD domain-containing protein): involved in, IBA

Further genes annotated to more specific terms (14):
jnk-1, cln-3.2, cdk-5, klp-6, ril-2, cdka-1, nud-2, unc-104, dhc-1, syd-2, trak-1, apd-3, cln-3.1, unc-116
